TLX3 (T cell leukemia homeobox 3)
Homo sapiens, RegNetwork

Targets (1):
- MEIS1 (Meis homeobox 1)
